Organism: Homo sapiens
Source: Harmonizome dataset PhosphoSitePlus Substrates of Kinases
Set type: kinase
Association: substrate-kinase associations from low-throughput or high-throughput phosphoproteomics data
Measurement: association by data aggregation

Genes (7):
CDKN1B, PTK2, DPYSL2, CDC37, WBP2, PRKCD, CDK4

Gene set: YES1
YES proto-oncogene 1, Src family tyrosine kinase. This gene is the cellular homolog of the Yamaguchi sarcoma virus oncogene. The encoded protein has tyrosine kinase activity and belongs to the src family of proteins. This gene lies in close proximity to thymidylate synthase gene on chromosome 18, and a corresponding pseudogene has been found on chromosome 22. [provided by RefSeq, Jul 2008] (NCBI Entrez Gene Database, 7525)
Link: http://www.ncbi.nlm.nih.gov/gene/7525
